Disease: immunodeficiency 132B
Species: Rattus norvegicus
Database: Rat Genome Database disease ontology annotations
Description: A primary immunodeficiency disease that is characterized by recurrent upper and lower respiratory infections caused by various pathogens beginning in childhood, B-cell lymphoid hyperplasia, and dysregulation of T-cell subsets and function and that has material basis in heterozygous loss-of-function mutation in the TRAF3 gene on chromosome 14q32.
Identifier: DOID:0061097
Synonyms: IMD132B
Parent terms: is a autosomal dominant disease; is a primary immunodeficiency disease
Evidence codes: ISO sequence orthology

Genes annotated directly (1):
- Traf3 (Tnf receptor-associated factor 3): ISO from OMIM; ISO from ClinVar PMID:28492532
